Gene list: muscular dystrophy
Species: Homo sapiens
Database: Harmonizome dataset DISEASES Text-mining Gene-Disease Association Evidence Scores
Description: A myopathy is characterized by progressive skeletal muscle weakness degeneration. (Human Disease Ontology, DOID_9884)
Set type: disease
Association: gene-disease associations from automated text-mining of biomedical literature
Measurement: association by text-mining

Genes (989):
DMD DAG1 LAMA2 DYSF UTRN EMD SGCA CAPN3 PABPN1 FKTN FKRP LMNA SGCD SGCG CAV3 GNE POMT1 POMGNT1 MSTN DUX4L6 GK COL6A2 SGCB COL6A3 DUX4L8
MYOD1 POMT2 DNM2 ANO5 COL6A1 MYOT SSPN TTN PLEC FRG1 MGAT4C TRIM32 MYOG SELENON PIK3C2A ITGA7 MYOF DMPK NEB MYF5 MB LAMB2 MYH7 TRIM72 DTNB
DUX4L9 ELP1 CASQ1 MYH6 SNTA1 FRG2 CKM PKLR CNBP SUN1 SYNE1 DNAH8 EIF6 NR0B1 SGCE PAX7 PKM GLB1 CAVIN1 BANF1 PDLIM3 SLMAP MBNL1 MATR3 TRPC1
CASQ2 SNTB1 TCAP DNAJB6 LEMD3 LMNB1 FRG2B LARGE1 VCL MGAT5 RAB4A CAPN2 ANKRD2 AHNAK CACNA1S CRPPA CMYA5 CKMT2 MYL1 LARGE2 LY86 CAST FLNC CKMT1B LMNB2
SPTB LDB3 DPM3 CA3 MYH2 SNTB2 RYR1 ACTN2 CKMT1A AQP4 ACHE ZFP64 PRR20E PRR20C TUBBP1 TUBBP5 FST SHC2 EGFLAM FHL1 PRR20A B3GALNT2 TPM1 LTBP4 CKB
DCN CHKA DUXA GMPPB SYNM MYOZ1 IGF1 PLS1 CHKB APPL1 GPX1 ANK1 BGN PAMR1 MYH8 GPX5 GPX4 PAX3 TAF11 TRPV2 MBNL3 FBXO32 CRYAB CYBB DCTN4
MYH3 ALG1 MYF6 PPIF CAV1 TGFB1 PARVB VCP MYBPC1 YARS1 SACS LMO7 MYEF2 SGCZ RXYLT1 ATP2A1 POMK DPM1 SLC25A4 BAG3 IL1RAPL1 CELF1 CLCN1 PRKN DNAJB1
OTC BBOX1 AHNAK2 IGFN1 NEURL2 AMPD1 SPATA18 KTN1 CTSB CALM3 CALM2 B3GNT1 MRI1 CALM1 MYOM2 TRIM43 COL6A6 GARIN3 SIMC1 PDE5A MEF2C TMEM43 MTM1 MYH1 HPX
SLN QDPR AKT1 XK KEL FN1 ASH1L TRIM17 OTOF CMAHP DES STIM1 LBR ST14 COL6A5 NOL8 TOR1AIP1 TNPO3 GAA LDHAL6A YAF2 ACE MIR133B B3GALNT1 SOD2
MYOCD MMD2 TNNT2 FGF2 CTSS APOC2 AMELY ANKRD1 PFKM TPM2 SMG1 HSPA4 GOT1 SRRM2 NAP1L1 TNNT1 ACYP1 SELENOK PLN HMGB2 XG PYGB GOT2 PYGL NEK6
ADAM12 ANO2 LDHAL6B AMELX AVL9 CS BCHE KCNJ10 HNRNPA1 P2RX2 MLIP MLC1 PYGM RIPOR2 OBSCN H3-7 TRPM4 SPP1 COL22A1 H3-3A H3-3B TGFBI MAN1C1 ATP2A2 EID2B
JPH1 MBD3L2 HSPB6 PMP22 PGM5 ACP3 MAMSTR LAMA4 LAMA1 RYR2 DRP2 STAU2 SMG8 FBXO40 PVALB MMP9 PRMT3 PROM1 CHST10 NID1 CALD1 UPF1 ZFX MYH13 NAXE
ACTC1 SDK2 ACTA1 GPX3 PITX1 MBNL2 SRL CRYM ACYP2 TMEM26 SRY LDHB ALPP C1QBP TNNT3 MYL6B SNX25 ANK2 ENO3 MYL3 HNRNPC DOK7 WWP1 MEF2A NCAM1
ILK TRIM11 ALPG KAZN SIRT1 ALPL ZFY MMP2 SRF DUX4L4 DCTN1 CSRP3 DCTN3 CFL2 GPHN ZC3H14 ATIC G6PD ACTG1 UBL4A ZSCAN4 MNX1 LDHA SDC2 YTHDC1
CD4 PIAS4 CCN2 BNIP3 SAMD4A CSNK1G2 BPGM CNR2 INS DNAJB2 PGAM2 GATM FOXK1 KRTAP11-1 SMARCD2 INSR MDH2 MGAM OR5AC2 YIPF7 CELF2 S1PR2 TNNI3 MMD NES
AK1 SDC3 CTBP2 FKBP1A KLK11 SYT3 MGAT1 ARIH2 SLC8A1 SYTL2 ALDOA LAMA5 FLNA LAMP2 SECISBP2 SLC25A31 GSR SEPTIN12 HNRNPDL NOS3 MBTPS1 PCYT2 NDUFB6 LDHC SSBP3
PRMT1 ITPR3 CLMN B4GALNT2 ZNF91 ACTB PGAM1 OBSL1 CAVIN4 MICU1 ALG11 MGAT5B TXNRD3 PRF1 NOTCH1 CAPN10 F8 GANC FLNB MYH4 SELENOT TJP1 FGF1 PCOLCE NOTO
ITGB1 ALDOC GPR50 MEF2D TRPC3 DPM2 PGK1 PACSIN2 MYL2 ORAI1 KCNJ12 FKBP1C CTSC GJA1 TMSB4X TAFAZZIN NRIP1 NGF RNF135 GAMT CD68 ITPR1 TNF NT5E CD44
CEPT1 GFAP DYNLT3 FKBP14 PRX VBP1 CTSA DMRT2 HSPB8 TRIP6 NUP153 CAT CELSR3 SNORA29 HRC ANO10 SORBS2 P2RX1 NR3C1 YY1 CHPT1 NPPB RPS14 SRSF2 SLURP1
MYPN KMT5B TRPC6 PLOD3 ADAM28 PEMT NFATC1 AATF ZKSCAN7 ITGB1BP2 FARP1 GSN BCLAF1 MIR31 NDFIP1 MSRB1 SLC25A5 ERBIN F9 TRIM71 HTT CSPG4 AR TLN2 ITGA6
FICD PLA2G6 LY6D GINS2 F8A2 F8A1 SCN4A BAX CD34 HOMER2 MYOM1 WNT7A TMOD1 IPO13 CAPN9 ALDOB HFM1 SIX5 MTMR1 TWNK DMWD CDC42 CEBPD KCNN3 AFF2
ELAVL4 ELAVL2 COL4A1 PCBP2 DTNA BIN1 STAU1 FEN1 HSPB2 CDC42BPA TXLNB CLCN3 CELF4 ZNF37A APOC1 SCN8A ATXN3 PRKCG NAV1 MSH3 CST7 CDC42BPG SMARCA5 ZNF875 ERCC1
SCN3A BCAM ELAVL3 ZNF274 CIT LRBA RBFOX1 DDX5 MSH2 C9orf72 MAPT ELAVL1 WNT5B COL12A1 PEPD RSPH6A RIPK4 SLC39A2 GLG1 TUT4 TPRG1L CLSPN U2AF2 SNRPA DMAP1
ZNF3 BEAN1 CLCNKA ZNF711 CTCF MAB21L1 SAR1A RAP2B RAB1B IMPDH1 ARF3 MTMR14 CLCNKB FGD5 PAFAH1B1 ZNF629 ZNF569 KLK1 ZNF501 ZNF763 MN1 FMR1 ZNF44 RP9 PPFIA3
TIPIN TRH KCNJ2 SRSF7 DICER1 RICTOR BCL6B MT-ATP8 MYO18A RSPH4A EMX2 PFKL HEPACAM CYP2A13 DDX17 PLEK AMPH POMC MSH6 HGS HNRNPK ZNF436 GPR4 MAP7 NDP
PML HCRT SIX4 SRA1 IMPDH2 ADGRG1 MRTFA CRH TACC2 RPL14 TMEM185A SARNP SRSF9 FCGRT GGT1 APOE SMN2 SP1 KCND3 TYRO3 EPB41 CCND3 ADO AMFR CDK20
GZMA MPI PPFIA1 PTBP1 ROCK2 HLF SRSF5 CBS TSPAN1 NCAN PABPC1 MIR181C PSD DYM MEGF6 XPO5 JPH3 MORF4 DDX6 MIR107 SIRPA BLTP1 MAP6 TNNI1 PYY
COQ2 IGFBP3 LRPPRC CHN1 ROM1 MYLK3 ROCK1P1 HCRTR1 KCNIP4 CTNNA2 SNW1 C3 MYH14 ACTN1 RNMT MIR32 PSMG3 H2AC11 NSUN2 BCL3 MCM4 TSPAN7 RPS17 NCAPD3 TNNI2
PRL ROCK1 SPEN HELT ELOVL4 HCCS ING2 RAE1 PAK4 RAD23B SUMF2 GHRH GABRA3 CLCN2 SHOX DLX3 ATP1A3 COCH HSPH1 NECTIN1 ASPSCR1 KLF15 NDUFB11 SORBS1 TIMELESS
STMN2 NEDD4 ADAM2 MANF GNRH1 SRSF1 ING3 MLF1 FBN2 BCAP31 CYP2A6 PSME3 SRSF3 RRAS BSND UCHL3 WNT9B ATP2B1 DDX1 MRC1 KLRC3 SLC9A7 NUCLEOLIN RASGRP1 BECN1
MIR191 SLC12A6 LY96 PRP4K AFDN PCP2 ZNF202 PNMA2 TLK1 MIR27B MMACHC MAD2L1P1 HLTF FXR1 RENBP DNMT3B NUDT9 CIB2 SLC22A3 H1-1 VPS13D MAD2L1 PRC1 DNAJA1 GLDN
ST6GALNAC1 PDIA3 MYOZ2 SF1 H4C3 H4C2 H4C1 H4C12 H4C4 H4C11 H4C5 H4C6 H4C9 H4C15 H4C8 H4C14 H4C13 H4C16 NFKBIA MIR15B F11 MIR25 RPS6KB2 RCN1 TMPRSS13
PIWIL1 ETV5 FSCN1 ABRA MIR221 BCO1 TIA1 FLOT1 GPX7 PAG1 REV1 GPR17 VWF MIR22 CAPN5 SPTAN1 CHMP2B BBC3 HRAS DAB2 TSN MYL12A ANK3 IRF2 AGK
MIR100 SLC9A6 CUL3 RAB2A FAT1 FUS NHLRC1 RELN HCK ITGA2 CCNA1 PMM2 SLC25A17 THBS4 PCNT GJA5 GLE1 TMOD3 ETV1 FA2H CYP4V2 CDK5 SRPX FOXG1 PNPLA2
CPT2 HTRA1 RHCE ESCO2 CLIC2 HEY1 KCNRG RAB40AL IL32 AVPR2 MFAP5 WDFY2 RNF11 RPS4Y1 PPARGC1A PSME1 GABARAPL1 TNS1 MLN TGFBR1 THOP1 GCOM1 DCX STS CTBP1
HCN4 CHURC1 ADRA1B SYVN1 PPP1R10 S100P TPD52L3 DNM3 SNRPN OAT A1CF TMOD4 PLAU RAN EWSR1 RB1 DDX3Y SERPINH1 ATP2B4 HSPA5 CLCN5 POLG NLGN2 MAP1LC3B SIVA1
TPM3 FBN1 SBDS TRDN KIF1B ARHGDIB CXADR SLC17A8 TRPV4 SUMO3 PALLD AKAP1 DOCK3 RPS6 FGFR4 CBLIF NTF4 FOXI1 DAD1 HLA-E LUM MIR223 CLCA4 TRA2B WNT2
ACTR2 FBXO11 ETV4 HES5 P2RX7 CHRNE SUMO2 LPIN1 NXF1 GLRA2 RNF25 HTN3 LGALS7 ERN1 CFTR HDAC2 PIAS3 SH3BP5 ACSL4 PGC HDAC9 CD151 RHD ANXA1 HMMR
GYG1 SLC32A1 SERPINA7 SIAH1 EP300 IGF2R LOX CLCA2 OGT DUSP10 CD276 AKTIP ACADVL TRIM63 MAP1B CASP6 RAPSN ISL1 HK1 RPS6KB1 HSPA8 TEAD2 UTS2 COL1A1 ODC1
OPTN SOX1 KIF21A CYP27B1 RAB3A FMN1 ALDH3A2 FLI1 CALCR MAP4K5 SULT2A1 TOP3A VAV1 TDP1
